anterior/posterior axon guidance
Macaca mulatta, Gene Ontology annotations

The process in which the migration of an axon growth cone is directed to a specific target site along the anterior-posterior body axis in response to a combination of attractive and repulsive cues. The anterior-posterior axis is defined by a line that runs from the head or mouth of an organism to the tail or opposite end of the organism.

Identifier: GO:0033564
Synonyms: anterior-posterior axon guidance; anterior/posterior axon pathfinding
Parent terms: is a axon guidance
Aspect: biological process
Evidence codes: IBA biological aspect of ancestor

Genes annotated directly (2):
- UNC5A (unc-5 netrin receptor A): involved in, IBA
- UNC5B (unc-5 netrin receptor B): involved in, IBA
